microRNA set: GO0032869 cellular response to insulin stimulus
Species: Homo sapiens
Database: miEAA, miRWalk GO mature

microRNAs (110):
- hsa-let-7a-5p
- hsa-let-7b-5p
- hsa-let-7c-5p
- hsa-let-7d-5p
- hsa-let-7e-5p
- hsa-miR-1-3p
- hsa-miR-101-3p
- hsa-miR-101-5p
- hsa-miR-106b-3p
- hsa-miR-106b-5p
- hsa-miR-107
- hsa-miR-10a-5p
- hsa-miR-122-5p
- hsa-miR-1225-3p
- hsa-miR-124-3p
- hsa-miR-125a-5p
- hsa-miR-125b-5p
- hsa-miR-126-3p
- hsa-miR-128-3p
- hsa-miR-1296-5p
- hsa-miR-1301-3p
- hsa-miR-130a-3p
- hsa-miR-130b-3p
- hsa-miR-138-5p
- hsa-miR-143-3p
- hsa-miR-145-5p
- hsa-miR-148a-3p
- hsa-miR-149-3p
- hsa-miR-149-5p
- hsa-miR-152-3p
- hsa-miR-155-5p
- hsa-miR-15a-5p
- hsa-miR-16-5p
- hsa-miR-17-5p
- hsa-miR-181a-5p
- hsa-miR-181b-5p
- hsa-miR-182-5p
- hsa-miR-184
- hsa-miR-185-5p
- hsa-miR-186-5p
- hsa-miR-18a-5p
- hsa-miR-192-5p
- hsa-miR-193b-3p
- hsa-miR-196a-5p
- hsa-miR-199b-5p
- hsa-miR-19a-3p
- hsa-miR-19b-3p
- hsa-miR-205-5p
- hsa-miR-206
- hsa-miR-20a-5p
- hsa-miR-20b-5p
- hsa-miR-21-5p
- hsa-miR-215-5p
- hsa-miR-217-5p
- hsa-miR-22-3p
- hsa-miR-223-3p
- hsa-miR-24-3p
- hsa-miR-25-3p
- hsa-miR-26a-2-3p
- hsa-miR-26a-5p
- hsa-miR-26b-5p
- hsa-miR-27a-3p
- hsa-miR-27b-3p
- hsa-miR-301a-3p
- hsa-miR-302a-3p
- hsa-miR-302b-3p
- hsa-miR-302c-3p
- hsa-miR-302d-3p
- hsa-miR-30b-5p
- hsa-miR-30c-5p
- hsa-miR-31-5p
- hsa-miR-32-5p
- hsa-miR-320a-3p
- hsa-miR-324-3p
- hsa-miR-331-3p
- hsa-miR-335-5p
- hsa-miR-339-5p
- hsa-miR-33a-5p
- hsa-miR-342-3p
- hsa-miR-34a-5p
- hsa-miR-374b-5p
- hsa-miR-375-3p
- hsa-miR-377-3p
- hsa-miR-378a-3p
- hsa-miR-423-3p
- hsa-miR-423-5p
- hsa-miR-424-5p
- hsa-miR-425-5p
- hsa-miR-451a
- hsa-miR-484
- hsa-miR-504-5p
- hsa-miR-505-3p
- hsa-miR-505-5p
- hsa-miR-519c-3p
- hsa-miR-590-3p
- hsa-miR-615-3p
- hsa-miR-7-5p
- hsa-miR-708-5p
- hsa-miR-744-5p
- hsa-miR-769-5p
- hsa-miR-874-3p
- hsa-miR-877-3p
- hsa-miR-877-5p
- hsa-miR-92a-1-5p
- hsa-miR-92a-3p
- hsa-miR-92b-3p
- hsa-miR-93-3p
- hsa-miR-93-5p
- hsa-miR-96-5p
- hsa-miR-98-5p
